Curated Gene Ontology annotations of one organism
Evidence codes: EXP inferred from experiment

3-phosphoshikimate 1-carboxyvinyltransferase activity (molecular function, GO:0003866)
- aroA (3-phosphoshikimate 1-carboxyvinyltransferase): enables, EXP PMID:16916934

Organism: Agrobacterium sp. CP4
